regulation of lamellipodium morphogenesis
Homo sapiens, miEAA, miRPathDB GO Biological process mature

microRNAs (2):
hsa-miR-145-5p, hsa-miR-34a-5p
